Organism: Homo sapiens
Source: Gene Ontology annotations
Aspect: biological process
Evidence codes: IDA direct assay; IMP mutant phenotype

Genes annotated directly (5):
- PLK4 (polo like kinase 4): acts upstream of or within, IDA PMID:22349705 | involved in, IMP PMID:16244668; IMP PMID:17681131; IDA PMID:27796307
- SASS6 (SAS-6 centriolar assembly protein): involved in, IDA PMID:22020124
- NUP62 (nucleoporin 62): involved in, IMP PMID:24107630
- STIL (STIL centriolar assembly protein): involved in, IDA PMID:22020124
- CPAP (centrosome assembly and centriole elongation protein): involved in, IDA PMID:22020124

Complexes and other annotated entities (1):
- CPAP-STIL complex: involved in, IDA PMID:22020124

Further genes annotated to more specific terms (6):
- POC1B (POC1 centriolar protein B)
- VPS4B (vacuolar protein sorting 4 homolog B)
- CEP120 (centrosomal protein 120)
- CEP295 (centrosomal protein 295)
- PPP1R35 (protein phosphatase 1 regulatory subunit 35)
- CCDC15 (coiled-coil domain containing 15)

GO term: positive regulation of centriole replication
Any process that activates or increases the frequency, rate or extent of centriole replication.
Identifier: GO:0046601
Synonyms: up regulation of centriole replication; up-regulation of centriole replication; upregulation of centriole replication
Parent terms: is a regulation of centriole replication; is a positive regulation of cytoskeleton organization; is a positive regulation of cell cycle process; is a positive regulation of organelle assembly
Regulates: positively regulates centriole replication
Child terms with annotated genes: positive regulation of centriole elongation (7)
